Gene list: ABI1
Species: Homo sapiens
Database: Harmonizome dataset Pathway Commons Protein-Protein Interactions
Description: abl-interactor 1. This gene encodes a member of the Abelson-interactor family of adaptor proteins. These proteins facilitate signal transduction as components of several multiprotein complexes, and regulate actin polymerization and cytoskeletal remodeling through interactions with Abelson tyrosine kinases. The encoded protein plays a role in macropinocytosis as a component of the WAVE2 complex, and also forms a complex with EPS8 and SOS1 that mediates signal transduction from Ras to Rac. This gene may play a role in the progression of several malignancies including melanoma, colon cancer and breast cancer, and a t(10;11) chromosomal translocation involving this gene and the MLL gene has been associated with acute myeloid leukemia. Alternatively spliced transcript variants encoding multiple isoforms have been observed for this gene, and a pseudogene of this gene is located on the long arm of chromosome 14. [provided by RefSeq, Sep 2011] (NCBI Entrez Gene Database, 10006)
Link: http://www.ncbi.nlm.nih.gov/gene/10006
Set type: interacting protein
Association: protein-protein associations from low-throughput or high-throughput protein-protein interaction data
Measurement: association by data aggregation

Genes (693):
EPS8 CD80 PIP5K1B ERBIN VPS28 PDGFB CAB39 STAT5A RAB21 GOLT1B SNX3 TAOK1 PLEKHF2 DST PPP2R2A PMF1 LEMD3 SRP68 SFT2D2 ARHGEF26 LAT2 SH3GL2 ERLIN2 RYK CDIPT
GOLGA7 OSBPL11 SHD HTT COG3 ARL5A CEP43 SRRM1 RAB18 TBC1D1 OSBPL8 HIP1R TRAPPC5 USE1 GNA11 FGFR1 SNTB2 FGF9 ANKFY1 ATP6V0C ARAF AP2B1 SOS2 GADD45GIP1 MRFAP1
KLRC2 GBA1 NCK2 IGLC1 ARPC1B CRK IGHG2 ARHGAP17 RINT1 BTC GRB10 GPRC5A INPP5J STAT1 TTI1 SNX17 HLA-E VAPA CBLB SEC22B GNGT1 SELENBP1 SCAMP3 GALC CALM1
CDC42BPB CHMP6 MCM2 VPS39 RHOT2 INPPL1 TTC19 PIK3C2G NAAA CTTN TBC1D15 MVP SNX27 UBC SNX6 GRAP2 NHERF2 PIK3AP1 CD19 RALA TBC1D17 PPP2R1B CDC37 CYFIP2 NHERF1
GRTP1 TMED1 GNG3 ARL6IP1 CLTA MAPKAPK2 CTSA PTP4A1 CDK11A VPS35 KLB PRKAB1 BLOC1S1 VTA1 FIG4 SNX15 AP2M1 WAS ARPC5 HRAS KNTC1 GNG13 RAB20 GNB1 NEU1
FER GNG11 KLC4 PDS5A LAMP1 VPS37B AP1S1 SPTAN1 DOCK1 FGF1 CSNK1D NAPSA TRAPPC4 IL2RB RIC8A ARHGAP18 ARCN1 WDFY3 SMAD2 NAPG PTPN11 SH3GLB2 MAPK1 PPM1B CDC42
ATP6V1D VAV2 ARF6 RALB VPS36 STK38 DYNLRB1 NSF PDZD8 ROCK1 LAT HAUS3 ATP6V1A CDC23 KLRK1 CD86 ESR1 CD247 IST1 RAB5B STAT3 NEK6 PIK3R4 STX18 COPZ1
KITLG ERBB4 RHOA EXOC8 IRS2 SLC30A9 ARL8B RAB8A RASA1 TM9SF1 GAS7 ENAH ARL2 MVB12A SDF4 SNX1 MON2 GNG4 PIP5K1A XPO7 ACSF2 NIBAN2 DCTN2 ZMYM2 TNK1
MAPK14 HCK OXSR1 PHLDA2 FGFR4 ZWILCH NF2 SYNJ2BP LSG1 DOCK5 MAPK13 DYNC1LI2 PRKAA1 PSEN1 NAGLU FGF3 HLA-B PLA2G4A GM2A BLOC1S4 PDS5B AP2A2 RANBP1 PCYOX1 GTPBP1
ATG3 RHOG EXOC4 FRS2 GOSR2 CLCN7 VAPB PDGFA VAMP3 IGKV4-1 TRAPPC3 SACM1L ATR ERBB2 PTK2 ARHGEF2 ATP6V1C2 MAP2K2 STX17 LCP2 GNG10 VPS29 NCAPG CUX1 SYK
VPS33A PTK2B SEPTIN10 STX3 RAB2A PIK3R6 VEGFA CLASP2 GAB1 ARHGEF10L TRIM24 MAPK8 SNX14 GOLIM4 EVL VAV1 REPS1 GRB2 PGAM5 TAP2 HAX1 FGFR3 NRAS NEB MAP2K4
SORBS1 EGF GNGT2 PELP1 FGF10 PRKAG1 STEAP3 FRK SNX5 IL2RA FGF19 KRAS GNB4 MAPK3 SH2D2A PIK3CB CDK5 PRKAR2A APBB1 SEPTIN2 WDFY1 FGF22 FGF16 RAB1B PIK3R1
IGHG1 GNG5 TJP2 SEPTIN11 SH2D3A GOSR1 RSU1 HGS SKP1 SMC3 BAIAP2 FGF8 CD3G STXBP2 PAK2 EPB41L5 WASF1 VASP EPS8L3 RAB1A ADRM1 CASK FGF7 KIF11 IGKC
COG5 ELMO3 TELO2 MTOR EXOC7 ARFGEF2 FGF4 IGHG4 ABR AXL VPS11 SYNE2 PITPNM1 SEPTIN9 NCKAP1 ERGIC2 GNB2 AP3D1 LIN7C COPB2 RB1 PACSIN2 RUFY1 JAK1 AGK
NAPA RHOT1 IL2RG VPS52 JAK3 FERMT1 UNC93B1 SIGMAR1 SEC31A INPP5K EHD1 NEDD1 PHLDA3 RABL2A USO1 SEPTIN8 STOML2 STX7 ANXA9 RPS6KA4 BIN1 RAP1GDS1 BCAP31 SOCS7 GBF1
RANGAP1 PPT1 GNB3 VPS33B CLPB TAOK3 PIK3R3 ARHGAP1 ACAP2 ANXA6 ARL15 NRG3 ABL1 VPS51 RMND1 SOS1 RPS6KA5 HOOK1 PCTP CDC42SE2 STARD7 PSAP SHC1 VPS25 SNAP23
SGK3 STAT6 NUDC FYN CLN5 VRK1 SCAMP1 FCGR2A VPS45 TXLNA LCK VPS16 PIP4K2B TCERG1 KL PDCD4 CDK6 SMC4 CBL TNFAIP8 NCF1 ZW10 SCAMP4 RPS6KA3 KIAA0408
NCSTN ZFPL1 SEPTIN7 OSBP PIK3CA STX5 XPO4 FGD4 CHEK1 FGF20 PLCG1 SNAPIN ARPC3 FGFR2 DIAPH1 RRAS EPHA2 TAGLN2 GOLPH3L DGKQ ATP6V1B2 VPS26A FLII RAB13 TBC1D10B
EXOC5 SEL1L B2M ARPC4 MOSPD2 RAB35 ILK ARPC2 HSP90AA1 DNM2 IL2 NRG4 SNX4 CBLC MAP1S DYNC1I2 SEC61A1 KIF5B CD28 DOP1B KLRD1 IRF9 MINK1 AP2A1 GNG7
SNAP29 PIK3C2B NIN PTEN FGF17 PLIN3 ATP6V1H INPP5D WLS FES NRG1 LANCL1 HSPA8 STAM LRBA TYROBP SNX12 AP3S1 KHDRBS1 ITPK1 ATP6V1E1 NKIRAS2 PRPF40A GNG8 CSNK2A2
SEC61B FGR RAB7A EXOC1 RHEB NRG2 PIK3CD ECSIT SNX2 ERBB3 TUBGCP2 EFNA1 TREM2 STXBP3 CHP1 TLN1 HOOK2 DTNBP1 ARFRP1 EPHB2 SCYL1 OSBPL3 COG4 SMC1A CNTRL
PPP1CA DYNC1LI1 KTN1 MRFAP1L1 MOB1B KLC1 IGLC2 BCR ERGIC1 CPLX1 TSG101 SNX8 RAB43 FGF5 DNM1L SNF8 IRS1 SNX7 ITK FCGR3A CPSF6 NCK1 RBX1 WASF2 PICK1
RAB9A EPS8L1 MYOF PIP4K2A RAC1 TBC1D9B MAP2K3 GOLPH3 SNX9 CISD2 IGLC3 FGFR1OP2 EXOC3 MYO18A NEK9 HBEGF HNRNPK STK39 GNG2 FCGR1A PIK3C2A COPB1 RAB5A STX4 CIB1
YIF1A GNAQ YES1 EGFR SNX13 PLEKHA1 PTPN6 TGFBRAP1 ACTR3 KIT RAB25 IGLC6 EXPH5 SCFD2 TRIM28 ARAP3 FGF2 RAB3GAP2 DIAPH3 GOPC PIK3R5 PDGFRB EPS8L2 GDI2 ACTR2
CDC123 CALR LRRFIP1 PITPNA EHD4 RHOF FGF18 URGCP CYFIP1 SCAMP2 GNB5 VPS18 ARHGEF1 MYO6 EPB41L2 WIPF2 SH3BP1 GNG12 PDGFRA DUSP3 GAB2 USP9X BLOC1S2 SRC NRF1
KDR STX12 WASHC5 ANAPC7 SPC25 CACNA1A HIP1 SCARB2 DYNLL1 NF1 ARHGAP8 LAMTOR3 XPOT LYN VAC14 EXOC6 FGF23 PIK3R2 PRKDC GAPVD1 MAD2L1 WASH2P RAP1A SMAD4 ITGA4
PLEK2 STAT5B LAMP2 ARFGEF1 CDC42BPG AP3B1 PTPN1 RPS6KA1 PTPN9 IGHG3 WIPF1 KLC2 SEC61G EXOC2 RIN1 TSC1 GSK3B ABL2 WASHC4 YKT6 AP3M1 CDK1 CKAP5 BNIP1 FGD3
TAP1 CRKL RAP2B FGF6 FNBP1L TRAT1 SPTA1 SH3GLB1 COPE EREG IGKV1-5 RRAS2 TBC1D4 APPL2 PIP5K1C WASL HAUS1 PIK3CG
